Organism: Homo sapiens
Source: Enrichr library Orphanet Augmented 2021
Set type: genes associated with a disease
Resource: http://www.orphadata.org/

Genes (101):
- TUBGCP2 (tubulin gamma complex component 2)
- GGT7 (gamma-glutamyltransferase 7)
- GTPBP6 (GTP binding protein 6)
- KRABD3 (KRAB domain containing 3)
- ROGDI (rogdi atypical leucine zipper)
- ADAMTS7P1 (ADAMTS7 pseudogene 1)
- USP20 (ubiquitin specific peptidase 20)
- SGSM3 (small G protein signaling modulator 3)
- CROCC (ciliary rootlet coiled-coil, rootletin)
- LIMD2 (LIM domain containing 2)
- STK11 (serine/threonine kinase 11)
- SUGP1 (SURP and G-patch domain containing 1)
- ISYNA1 (inositol-3-phosphate synthase 1)
- DTX3 (deltex E3 ubiquitin ligase 3)
- WBP1 (WW domain binding protein 1)
- CSNK1G2 (casein kinase 1 gamma 2)
- FZR1 (fizzy and cell division cycle 20 related 1)
- LKAAEAR1 (LKAAEAR motif containing 1)
- CD2BP2 (CD2 cytoplasmic tail binding protein 2)
- BTBD2 (BTB domain containing 2)
- ING4 (inhibitor of growth family member 4)
- PIGQ (phosphatidylinositol glycan anchor biosynthesis class Q)
- MED16 (mediator complex subunit 16)
- CCDC106 (coiled-coil domain containing 106)
- PTOV1 (PTOV1 extended AT-hook containing adaptor protein)
- INAFM1 (InaF motif containing 1)
- GNB2 (G protein subunit beta 2)
- TSC22D4 (TSC22 domain family member 4)
- ZNF775 (zinc finger protein 775)
- NME3 (NME/NM23 nucleoside diphosphate kinase 3)
- ATG4B (autophagy related 4B cysteine peptidase)
- MED25 (mediator complex subunit 25)
- ABHD17A (abhydrolase domain containing 17A, depalmitoylase)
- C16orf86 (chromosome 16 open reading frame 86)
- ALKBH7 (alkB homolog 7, RNA demethylase)
- MCRIP1 (MAPK regulated corepressor interacting protein 1)
- UBXN6 (UBX domain protein 6)
- YPEL3 (yippee like 3)
- PKN1 (protein kinase N1)
- SPSB3 (splA/ryanodine receptor domain and SOCS box containing 3)
- EGLN2 (egl-9 family hypoxia inducible factor 2)
- APBB1 (amyloid beta precursor protein binding family B member 1)
- ATG4D (autophagy related 4D cysteine peptidase)
- PRAF2 (PRA1 domain family member 2)
- ZNF853 (zinc finger protein 853)
- RFX1 (regulatory factor X1)
- FKBP8 (FKBP prolyl isomerase 8)
- TAFAZZIN (tafazzin, phospholipid-lysophospholipid transacylase)
- HDAC5 (histone deacetylase 5)
- PPOX (protoporphyrinogen oxidase)
- MIB2 (MIB E3 ubiquitin protein ligase 2)
- ZNF446 (zinc finger protein 446)
- SPPL2B (signal peptide peptidase like 2B)
- ZSCAN18 (zinc finger and SCAN domain containing 18)
- NOP53 (NOP53 ribosome biogenesis factor)
- KATNB1 (katanin regulatory subunit B1)
- CDIPT (CDP-diacylglycerol--inositol 3-phosphatidyltransferase)
- ENKD1 (enkurin domain containing 1)
- UBL7 (ubiquitin like 7)
- MAU2 (MAU2 sister chromatid cohesion factor)
- CFAP410 (cilia and flagella associated protein 410)
- OPRL1 (opioid related nociceptin receptor 1)
- PCED1A (PC-esterase domain containing 1A)
- MPND (MPN domain containing)
- WDTC1 (WD and tetratricopeptide repeats 1)
- NUDT16L1 (nudix hydrolase 16 like 1)
- HEXD (hexosaminidase D)
- TCEA2 (transcription elongation factor A2)
- COQ8B (coenzyme Q8B)
- TUBA1A (tubulin alpha 1a)
- CIRBP (cold inducible RNA binding protein)
- PIN1 (peptidylprolyl cis/trans isomerase, NIMA-interacting 1)
- FUZ (fuzzy planar cell polarity protein)
- TECPR1 (tectonin beta-propeller repeat containing 1)
- MAP2K2 (mitogen-activated protein kinase kinase 2)
- IFT27 (intraflagellar transport 27)
- TLE5 (TLE family member 5, transcriptional modulator)
- DGCR6L (DiGeorge syndrome critical region gene 6 like)
- PSENEN (presenilin enhancer, gamma-secretase subunit)
- INTS15 (integrator complex subunit 15)
- PNKP (polynucleotide kinase 3'-phosphatase)
- SAXO4 (stabilizer of axonemal microtubules 4)
- RABAC1 (Rab acceptor 1)
- SSBP4 (single stranded DNA binding protein 4)
- ZNF428 (zinc finger protein 428)
- UCK1 (uridine-cytidine kinase 1)
- RHOT2 (ras homolog family member T2)
- GPR137 (G protein-coupled receptor 137)
- DYRK1B (dual specificity tyrosine phosphorylation regulated kinase 1B)
- SDR39U1 (short chain dehydrogenase/reductase family 39U member 1)
- PPP2R3B (protein phosphatase 2 regulatory subunit B''beta)
- RFXANK (regulatory factor X associated ankyrin containing protein)
- ZFTRAF1 (zinc finger TRAF-type and ring finger containing 1)
- NHLRC4 (NHL repeat containing 4)
- SYNGR1 (synaptogyrin 1)
- VPS51 (VPS51 subunit of GARP complex)
- TBKBP1 (TBK1 binding protein 1)
- LRWD1 (leucine rich repeats and WD repeat domain containing 1)
- SPHK2 (sphingosine kinase 2)
- ABHD8 (abhydrolase domain containing 8)
- RFNG (RFNG O-fucosylpeptide 3-beta-N-acetylglucosaminyltransferase)

Set: Arnold-Chiari malformation type II ORPHA:1136
